Gene class: Osteogenesis imperfecta
Species: Homo sapiens
Database: Human Protein Atlas

Genes (27):
- SERPINF1 (serpin family F member 1)
- ANO5 (anoctamin 5)
- PHLDB1 (pleckstrin homology like domain family B member 1)
- P3H1 (prolyl 3-hydroxylase 1)
- SEC24D (SEC24 homolog D, COPII component)
- PLOD2 (procollagen-lysine,2-oxoglutarate 5-dioxygenase 2)
- SPG7 (SPG7 matrix AAA peptidase subunit, paraplegin)
- MESD (mesoderm development LRP chaperone)
- SPARC (secreted protein acidic and cysteine rich)
- SP7 (Sp7 transcription factor)
- CCDC134 (coiled-coil domain containing 134)
- COL1A1 (collagen type I alpha 1 chain)
- COL1A2 (collagen type I alpha 2 chain)
- TENT5A (terminal nucleotidyltransferase 5A)
- FKBP10 (FKBP prolyl isomerase 10)
- MBTPS2 (membrane bound transcription factor peptidase, site 2)
- CREB3L1 (cAMP responsive element binding protein 3 like 1)
- PPIB (peptidylprolyl isomerase B)
- TMEM38B (transmembrane protein 38B)
- P4HB (prolyl 4-hydroxylase subunit beta)
- KDELR2 (KDEL endoplasmic reticulum protein retention receptor 2)
- WNT1 (Wnt family member 1)
- LRP5 (LDL receptor related protein 5)
- CRTAP (cartilage associated protein)
- SERPINH1 (serpin family H member 1)
- IFITM5 (interferon induced transmembrane protein 5)
- BMP1 (bone morphogenetic protein 1)
